# GTEx Pituitary 20-29 vs 50-59

Organism: Homo sapiens
Source: Enrichr library GTEx Aging Signatures 2021
Set type: genes differentially expressed between older and younger samples
Resource: https://gtexportal.org/

Up-regulated or higher (250):
ZSCAN4, SLED1, SLC52A3, H19, SLC38A8, BSND, RNU6-611P, NPHP3-AS1, PSG4, LINC02461, CEACAM20, LINC02202, CKAP2L, CCL23, MUC7, LINC02930, LOC100128317, LINC00968, RNASE2, UTY, C6, AKR1B10, GGTLC1, H2BP9, EXOC1L,
MAT1A, KIRREL2, GAPDHP16, PURPL, FER1L6-AS2, LOC100131939, DDX18P1, CES1P1, CXCL17, NT5DC4, RN7SL663P, ABCB5, KLK5, H2BC18, SLC34A2, MIR2117HG, BTBD16, RAI1-AS1, DEFB1, SAA4, SAA1, LOC101928797, LOXHD1, EPN2-AS1, LEPR,
CHRNB3, UCN3, LINC02159, PLS3-AS1, CIROP, AACSP1, IL12A-AS1, RPL7P51, SALRNA2, LOC100287944, BPIFB4, HSD17B2, OTOG, ABCB11, SLC6A14, TRAPPC3L, RN7SL138P, LINC01291, SLPI, CEACAM22P, DEFA6, CYP3A4, CYP3A43, MGC27382, LUARIS,
RPL7AP14, GHRHR, LTF, NPHS1, CCKAR, LOC100419572, SEMG2, GDF3, LINC01638, PKHD1, VN1R54P, SLC26A7, MIR663AHG, TMC3, TNFRSF11B, TMEM18-DT, FER1L6, LOC105370792, GPR45, TEX12, FAM216B, FGB, MTATP6P26, STEAP4, TMPRSS11A,
MAGEC2, TBC1D3JP, LINC02232, NDUFB1P2, PKD2L1, PTGDR, OR5BH1P, EMX1, CHAT, SATL1, ERVFRD-1, KRT8P50, RFX6, FAM240A, NOTO, GSDMA, RN7SL552P, KC6, LINC02009, LCN2, IRX4, SLCO1B3, DBX2, NNMT, ANXA13,
RRH, PADI3, SLN, TAFA4, LINC02891, MYT1L-AS1, KIR2DS4, FMO6P, KMO, BPIFB1, FAM238A, BPIFB2, LINC00501, RRM2P2, LHX9, ALOX15B, ETV3L, CALCR, CRP, FGA, HP, SLC7A11-AS1, TMEM213, LOC100422622, CST1,
LOC100422225, LOC105374516, LINC02539, TUBAP12, NLRP11, CRIPTO, CTAGE8, LOC730100, NPIPB15, LINC02616, TERT, GH2, C13orf42, WFDC21P, MUC19, FAM106A, FGL1, SLC5A1, USP32P2, CASR, LOC105374811, RPL7AP15, RPL21P25, TNFRSF17, CYP3A7,
PPDPFL, CHI3L1, POLQ, SOFU1, LINC01518, OVOS2P, ELOBP1, NKX1-2, LOC100129066, OVCH2, GOLGA2P2Y, TBXT, MED15P9, LINC01087, SUGT1P2, LOC101929427, SFTPB, ALPP, KRTAP19-8, SGO1, LINC02677, LOC102724265, ANP32D, LOC102723971, ARL14EPP1,
LYG2, LOC105375924, OTOGL, BPIFA1, SCAT8, HOXD3, UMODL1-AS1, LINC01257, DIAPH1-AS1, RNASE3, LUZP4, GNG13, PLEKHS1, MROH2A, TBC1D3D, C1QL3, NAA11, LINC01913, HTN3, C10orf90, ZNF385B, IGFBP1, LOC101929237, CLDN25, MTCO2P20,
SNORA12, KLK8, TACR1, BEND2, PIP, TEX41, SDR16C5, FGF5, MLIP-IT1, PRO1804, SAA2, RPL29P1, LINC01623, OC90, GABRP, CYP3A5, GLYATL2, CLUHP10, TUSC8, SLITRK6, LOC100419170, GS1-204I12.4, CRISP3, LINC02275, TUFMP1

Down-regulated or lower (250):
CPXM1, PAX2, LOC100653233, LOC400553, DHX33-DT, EGR1, SEMA3G, KCTD8, SLC30A8, MNX1, RAX, SEPTIN12, OBP2A, RPL7AP20, PPP1R17, RPL21P8, RPS14P1, PRLH, NPPC, ARPP21, MTCO1P40, KRT18P17, IGF2BP1, RPL19P21, TTC29,
CASQ2, KCNG4, BCYRN1, SST, RPL7P6, VSTM2B-DT, ATP5F1CP1, CNDP1, FENDRR, TMEM97P1, TMSB15A, EDN3, MTATP6P2, LRRC15, CCK, FOSB, LINC01639, EGR2, RPSAP8, RPL7AP34, GJB1, NKAIN3, CDX1, DOCK8-AS1, UNC45B,
ITGAD, FGF19, CCDC60, KLRC3, LOC102724951, KCNK2, MTCO1P12, RPL5P5, RPL13AP18, ACTG2, RPSAP5, LOC441907, MTND6P4, FGF23, MYH2, RTP5, ZEB2P1, RXFP3, XIRP1, KRT32, MPPED1, OTP, TRH, IL11, HNRNPA3P5,
LOC102724843, CCL4L2, EEF1A1P22, PHB1P4, MYOG, LINC02249, HMX1, ADGRG7, AIPL1, SLC5A7, NAV2-AS4, SCT, MROH3P, CYTL1, SLC22A11, CRH, LINC00928, CYP2A13, MTATP8P2, RPL21P19, MOG, GPRACR, BRINP3, F8A3, CRISP2,
CALHM4, ADM, PPP1R3A, OLIG1, ERMN, GPR37L1, LOC442087, LINC00316, KIR3DL2, IL7R, BTBD17, SERPINE1, LINC01227, HBG2, ASTL, MTND1P23, LOC100419851, CLEC4M, SHH, TMEFF2, GATA4, FCF1P3, RHCG, KRT18P65, PRPH,
HTR3C, MTND4P12, NKAIN2, RPL9P18, HNRNPA3P10, WIF1, SPHKAP, HLA-DQA2, LHX2, CTAGE11P, CACNG3, RPL6P3, AMMECR1LP1, SSX4B, KRT6C, HSPB3, HTR2C, PGLYRP2, LINC00648, SLC18A2, TGFBR3L, RPL37P20, CRYM, CSMD1, SYNPR,
ISM2, APCDD1L-DT, CCT8L1P, AVP, NR2E1, RPL21P11, LINC02774, LOC102724701, LOC102724908, SLC22A6, GPHA2, RNF223, TMEM235, LHB, DTHD1, OPALIN, MTCO1P53, TNNI3, RPL7P19, LBHD2, GSTT3P, NPY, MAG, RPL9P32, LINC01016,
OPCML, B3GALT1-AS1, SYP-AS1, LINC00867, RPL7P7, PLPPR5, RPSAP52, MOBP, KLK6, EFNA2, OR13C9, NOS2P3, MTND4P24, LOC339298, BCAS1, DIPK1C, APCDD1L, TMEM278, LOC646674, EIF4A1P7, KLK3, LINC01060, LINC01555, RPL31P49, TMPRSS11E,
TXNDC2, LINC01625, NANOG, GPR42, CYP4F2, PSMD8P1, ANKS4B, TCF24, ARSF, LCN1, PGR, HOXD10, NKX2-1, OTX2, IL6R-AS1, LOC100132857, LOC100505588, CXCL14, LINC00320, DSCAM-AS1, MOXD1, LINC01224, NCAN, CD69, CCDC166,
KIF25, OSTN, OLIG2, CARTPT, RPH3A, LINC01411, TMT1B, SIAH3, SIGLEC17P, RBP3, GFRA2, CHRM2, TNFSF9, KLF17, CFAP107, TUBA3GP, LINC01561, LOC105372990, LINC00906, TPSAB1, HEPACAM, LINC02899, OXT, CFAP97D2, VSTM2B
